microRNA set: H1F0
Species: Homo sapiens
Database: miEAA, NPInter mature

microRNAs (102):
- hsa-miR-1197
- hsa-miR-1208
- hsa-miR-122-3p
- hsa-miR-1249-3p
- hsa-miR-125b-2-3p
- hsa-miR-126-3p
- hsa-miR-1260b
- hsa-miR-1264
- hsa-miR-1321
- hsa-miR-1324
- hsa-miR-135a-3p
- hsa-miR-135a-5p
- hsa-miR-135b-3p
- hsa-miR-136-3p
- hsa-miR-138-2-3p
- hsa-miR-141-3p
- hsa-miR-142-3p
- hsa-miR-150-3p
- hsa-miR-17-3p
- hsa-miR-181a-3p
- hsa-miR-183-3p
- hsa-miR-186-3p
- hsa-miR-187-3p
- hsa-miR-188-3p
- hsa-miR-190a-5p
- hsa-miR-190b-5p
- hsa-miR-196b-3p
- hsa-miR-200a-3p
- hsa-miR-200c-3p
- hsa-miR-204-5p
- hsa-miR-211-5p
- hsa-miR-2116-3p
- hsa-miR-218-2-3p
- hsa-miR-2277-3p
- hsa-miR-30c-1-3p
- hsa-miR-30c-2-3p
- hsa-miR-3120-3p
- hsa-miR-3121-3p
- hsa-miR-3123
- hsa-miR-3125
- hsa-miR-3148
- hsa-miR-3154
- hsa-miR-3162-5p
- hsa-miR-3163
- hsa-miR-3179
- hsa-miR-3182
- hsa-miR-3192-5p
- hsa-miR-32-3p
- hsa-miR-340-3p
- hsa-miR-370-3p
- hsa-miR-373-3p
- hsa-miR-374a-3p
- hsa-miR-374b-3p
- hsa-miR-380-3p
- hsa-miR-410-3p
- hsa-miR-4267
- hsa-miR-4275
- hsa-miR-4282
- hsa-miR-4287
- hsa-miR-4311
- hsa-miR-4328
- hsa-miR-483-3p
- hsa-miR-499a-3p
- hsa-miR-509-3-5p
- hsa-miR-509-3p
- hsa-miR-518a-3p
- hsa-miR-518b
- hsa-miR-518c-3p
- hsa-miR-518d-3p
- hsa-miR-518f-3p
- hsa-miR-520a-3p
- hsa-miR-520d-3p
- hsa-miR-524-3p
- hsa-miR-525-3p
- hsa-miR-532-3p
- hsa-miR-539-5p
- hsa-miR-545-3p
- hsa-miR-548c-3p
- hsa-miR-548d-3p
- hsa-miR-548p
- hsa-miR-548u
- hsa-miR-549a-3p
- hsa-miR-550a-3p
- hsa-miR-552-3p
- hsa-miR-5590-3p
- hsa-miR-561-3p
- hsa-miR-582-3p
- hsa-miR-589-3p
- hsa-miR-590-3p
- hsa-miR-603
- hsa-miR-605-5p
- hsa-miR-606
- hsa-miR-615-3p
- hsa-miR-616-3p
- hsa-miR-623
- hsa-miR-629-3p
- hsa-miR-641
- hsa-miR-802
- hsa-miR-888-3p
- hsa-miR-93-3p
- hsa-miR-941
- hsa-miR-944
